Organism: Caenorhabditis elegans
Source: Gene Ontology annotations
Aspect: cellular component
Evidence codes: IEA electronic annotation

Genes annotated directly (1):
- vps-11 (Vacuolar protein sorting-associated protein 11 homolog): part of, IEA

Further genes annotated to more specific terms (40):
C56C10.7, cogc-1, cogc-2, cogc-3, cogc-4, cogc-5, cogc-6, cogc-8, czw-1, exoc-7, exoc-8, sec-10, sec-15, sec-3, sec-5, sec-6, sec-8, sedl-1, smgl-1, T10F2.5, trpp-1, trpp-10, trpp-12, trpp-3, trpp-4,
trpp-5, trpp-6, trpp-8, trpp-9, vps-16, vps-18, vps-33.1, vps-33.2, vps-39, vps-41, vps-51, vps-52, vps-53, vps-54, vps-8

GO term: vesicle tethering complex
Any protein complex that plays a role in vesicle tethering.
Identifier: GO:0099023
Parent terms: is a protein-containing complex
Child terms with annotated genes: exocyst (8); GARP complex (4); COG complex (7); TRAPP complex (12); HOPS complex (6); CORVET complex (6); Dsl1/NZR complex (2)
